Myocardial rupture
Homo sapiens, DisGeNET, all sources

UMLS: C0018813
Class: Disease or Syndrome

Score below 0.1, mostly text-mined (14):
- MMP9 (matrix metallopeptidase 9)
- MMP2 (matrix metallopeptidase 2)
- CD5L (CD5 molecule like)
- CD36 (CD36 molecule (CD36 blood group))
- CRP (C-reactive protein)
- DECR1 (2,4-dienoyl-CoA reductase 1)
- MSRA (methionine sulfoxide reductase A)
- SERPINE1 (serpin family E member 1)
- S100A8 (S100 calcium binding protein A8)
- TNF (tumor necrosis factor)
- TLR7 (toll like receptor 7)
- NEIL3 (nei like DNA glycosylase 3)
- CLEC6A (C-type lectin domain containing 6A)
- MIR155 (microRNA 155)
